Phenotype: columnar/cuboidal epithelial cell
Species: Danio rerio
Database: ZFIN single-gene phenotypes, by affected structure or process
Identifier: ZFA:0009038
Synonyms: columnar/cuboidal epithelial cells
Parent terms: is a epithelial cell
Child terms with annotated genes: pancreatic centroacinar cell (1); ciliated epithelial cell (31); gut endothelial cell (3); brush border epithelial cell (19); pigmented epithelial cell (3)
Aspect: zebrafish anatomy

Genes whose perturbation gives this phenotype (1):
- sec61a1a (SEC61 translocon subunit alpha 1a): (cell-cell junction decreased amount) sec61a1a<c163/c163> (AB) ZDB-PUB-111011-18

Further genes annotated to more specific terms (57):
ahctf1, amn, atp6ap2, ccdc57, cdx1b, cftr, chm, cldn3c, cldn7b, cobl, cse1l, cubn, dab2, dzip1l, foxj1b, fzd7b, gja1b, golgb1, ift38, ift54, inpp5e, kif3b, kif6, ltv1, meis3,
mir34b, mtor, mttp, myb, myo1b, myo5b, npc1, pam, pllp, prkci, ptk7a, raptor, sart1, septin15, sox2, tm6sf2b, tpte, unc45a, unm_t32237, unm_zf627, unm_zf628, unm_zf629, unm_zf630, unm_zf631, unm_zf632,
unm_zf634, unm_zf635, unm_zf636, vps33b, vps51, yap1, zmynd10
